Organism: Homo sapiens
Source: Probes & Drugs

Targets (4):
- CYP3A4 (cytochrome P450 family 3 subfamily A member 4): biochemical pActivity 4.4
- MEN1 (menin 1): biochemical pActivity 6.25
- ALOX15 (arachidonate 15-lipoxygenase): biochemical pActivity 4.9
- KMT2A (lysine methyltransferase 2A): biochemical pActivity 6.25

Compound: BISABOLOL
